# GO0035630 bone mineralization involved in bone maturation

Organism: Mus musculus
Source: miEAA, miRWalk GO mature

microRNAs (5):
- mmu-miR-9-5p
- mmu-miR-541-5p
- mmu-miR-362-5p
- mmu-miR-1a-3p
- mmu-miR-15a-5p
